HES2 (hes family bHLH transcription factor 2)
Homo sapiens, ChEA3 tissue library, ovary

Content: genes co-expressed with the factor in samples of this tissue

Co-expressed genes (300):
DOCK8-AS1, ANKLE1, PPARGC1B, PLA2G7, PPP6R1, TRIM41, ZGPAT, LTO1, FBXO46, TRIM56, DNAJC5, DTX2P1, CHST12, INKA2, GTF2IP13, EMC10, CRX, TMEM74B, ABC13-47488600E17.1, C5AR2, ERG, SH3TC1, TBC1D22A, ZSWIM7, TNFRSF25,
RNFT2, POLR2J4, ADAM8, ANO9, PPFIBP2, IQCN, FBLN2, SPOPL, PRAMENP, MAP3K11, SIAE, TMC5, FZR1, ABTB1, TESK1, ZNF793, LFNG, CAPN15, SALL4P2, CPPED1, ZNF556, MAPK10, RILPL1, FBXL18, NACC1,
METRNL, ZBTB46, CCDC142, MRNIP, FCER2, ZNF513, TNFRSF1A, ANO7, PCSK7, RHBDF2, RDH13, UTP3, SNED1, CHFR, PKD2, SART1, CAMK2B, NARS1P2, PCNX3, PASK, MGAT3, MOCS3, JAG2, CA5A, P2RX5-TAX1BP3,
KMT2D, RIPOR3, FAM186B, KLK2, PPP1R26P4, RP11-56P9.10, HEXIM1, PHLDB3, MC1R, RBM14-RBM4, AARS2, SLC19A1, FAM193A, HRH2, SYTL1, DUX4L34, FEM1A, ICOSLG, SETD1B, MYO15B, LMAN1L, RP11-402P6.9, SPTBN2, CICP14, PSD4,
STAB1, RP11-820K3.2, RP11-529H20.3, RP11-74E24.2, MN1, EFEMP2, TBC1D10C, TNR, MRPL9P1, IGSF21, RNASE10, SOX13, SLC26A1, DGKQ, MTCYBP11, CCDC120, AL353662.1, ABC7-481722F1.1, ARHGAP27, GGT5, PDLIM2, MYCBPAP, TMUB2, CACNG2, RP5-988G15.1,
ADCY4, PLEKHG5, LPAR5, NOD2, MAPK14, EBPL, BRINP1, ACP7, HSFX2, CCNB3P1, GS1-388B5.4, TANGO2, RABEPKP1, GGTLC2, CTD-2542C24.2, ENDOV, AC004899.3, WDR31, RP11-730A19.5, FOXK1, CTDSP1, PABPC1P13, AC079781.8, ALG1L2, RP11-475I24.7,
RPL18AP2, OR4K3, RP11-298C3.2, TYMP, ZNF677, TCIRG1, SACK1F, CHRNA3, AC118758.1, OR11Q1P, CEACAM22P, FGD5, RPGR, ARL2BPP3, SPMIP9, RP11-349A22.2, TNK2, DNM1P30, WTIP, RP1-20N18.4, RP11-497J7.2, RP11-1166P10.6, DLGAP4, UBE2QL1, NEU2,
PES1P1, PSMC1P6, RBBP8NL, RPS4XP4, CH17-60O17.7, RP11-96L14.8, RGS11, RNF113B, IPPKP1, AC017104.4, ZSWIM4, BNIPL, RP11-528A10.1, TCF7, OR8A2P, AC125238.3, SYT7, MTCO1P54, LASP1NB, SIPA1, GNPTG, RP11-104G3.7, OR5L1, RP11-545A16.3, PACS2,
ERICH4, NLRC5, ZSWIM1, ABCD1P4, ASS1P4, TRIM26, STAP2, KRT19P3, BRD4, RP11-440I14.4, GRIN1, COMP, ARID5A, PRSS40A, RBPMS2P1, MAPK8IP2, TPST2, DACT3, RP4-614C10.5, LPO, RP11-1023L17.2, PIGL, OPN1MW, IGSF9, RP11-347C12.3,
BNIP3P20, KCNK16, CC2D1A, EXOC3L4, SBNO2, MOGAT3, RP11-640N20.6, TSPY5P, OBSCN, CTD-2550O8.7, NOTCH1, LRRD1, EPN1, ANKRD54P1, OR6N1, HHIPL1, RCC2P5, SPG7, NELFA, DCAF15, TMEM39B, RAD54L2, CARD9, FKBP4P7, RHBDF1,
NMUR1, RP11-356O24.1, NOTCH4, CTD-2192J16.24, PYCARD, CD34, FEZ1, RP11-30M20.1, PRIMA1, PLXNA1, EIF4BP8, MYO1G, CDCP2, TPRN, YBX1P4, RHBDL2, PDZD7, FAM234A, MTERF4, USE1, TTC22, TIMM29, RP11-345J4.3, TPCN2, SEPTIN7P2,
ARHGEF1, H2BC16P, IL4I1, LCN12, C2orf92, BEND3P3, SLC12A7, RP11-12M9.3, RP11-109P14.2, ARAP3, IL40, LRIT2, TMBIM7P, CALHM2, ADRB3, D2HGDH, UCK1, RP11-434I12.5, ADORA2A, SLC25A44, CEACAMP11, HINFP, RILPL2, SCAP, GPR152
